microRNA set: positive regulation of I-kappaB phosphorylation (GO:1903721)
Species: Homo sapiens
Database: miEAA, GO Annotations indirect mature

microRNAs (152):
hsa-let-7a-5p hsa-let-7b-5p hsa-let-7c-5p hsa-let-7d-5p hsa-let-7e-5p hsa-let-7f-5p hsa-let-7g-5p hsa-let-7i-5p hsa-miR-100-5p hsa-miR-105-5p hsa-miR-10b-5p hsa-miR-1224-3p hsa-miR-1249-3p hsa-miR-1249-5p hsa-miR-125a-5p hsa-miR-125b-5p hsa-miR-126-3p hsa-miR-1288-5p hsa-miR-1294 hsa-miR-130a-3p hsa-miR-133b hsa-miR-138-5p hsa-miR-143-3p hsa-miR-149-3p hsa-miR-155-5p
hsa-miR-17-5p hsa-miR-181b-2-3p hsa-miR-181b-3p hsa-miR-184 hsa-miR-185-3p hsa-miR-185-5p hsa-miR-187-3p hsa-miR-188-5p hsa-miR-192-3p hsa-miR-192-5p hsa-miR-193b-3p hsa-miR-196b-5p hsa-miR-199a-3p hsa-miR-19a-3p hsa-miR-202-3p hsa-miR-203a-3p hsa-miR-206 hsa-miR-22-3p hsa-miR-24-3p hsa-miR-2681-3p hsa-miR-26b-5p hsa-miR-27a-5p hsa-miR-27b-3p hsa-miR-296-3p hsa-miR-302a-3p
hsa-miR-302b-3p hsa-miR-302c-3p hsa-miR-302d-3p hsa-miR-3126-5p hsa-miR-3179 hsa-miR-3191-5p hsa-miR-3194-5p hsa-miR-3202 hsa-miR-326 hsa-miR-330-5p hsa-miR-335-5p hsa-miR-340-5p hsa-miR-342-5p hsa-miR-34a-5p hsa-miR-365a-3p hsa-miR-365b-3p hsa-miR-3674 hsa-miR-3688-3p hsa-miR-374b-5p hsa-miR-378a-3p hsa-miR-378b hsa-miR-378c hsa-miR-378d hsa-miR-378e hsa-miR-378f
hsa-miR-378h hsa-miR-378i hsa-miR-382-3p hsa-miR-383-5p hsa-miR-409-3p hsa-miR-422a hsa-miR-425-3p hsa-miR-4292 hsa-miR-4308 hsa-miR-4420 hsa-miR-4452 hsa-miR-4458 hsa-miR-4476 hsa-miR-4500 hsa-miR-451a hsa-miR-452-5p hsa-miR-4638-3p hsa-miR-4651 hsa-miR-4664-5p hsa-miR-4676-5p hsa-miR-4680-3p hsa-miR-4689 hsa-miR-4703-3p hsa-miR-4710 hsa-miR-4717-3p
hsa-miR-4728-5p hsa-miR-4742-3p hsa-miR-4757-3p hsa-miR-4802-3p hsa-miR-490-5p hsa-miR-494-3p hsa-miR-495-3p hsa-miR-496 hsa-miR-504-5p hsa-miR-5093 hsa-miR-518c-5p hsa-miR-542-3p hsa-miR-5589-3p hsa-miR-5683 hsa-miR-575 hsa-miR-605-5p hsa-miR-608 hsa-miR-625-3p hsa-miR-637 hsa-miR-6503-3p hsa-miR-654-3p hsa-miR-6717-5p hsa-miR-6726-3p hsa-miR-6732-3p hsa-miR-6737-5p
hsa-miR-6746-5p hsa-miR-6747-5p hsa-miR-6764-3p hsa-miR-6771-5p hsa-miR-6785-5p hsa-miR-6791-5p hsa-miR-6797-5p hsa-miR-6812-5p hsa-miR-6817-3p hsa-miR-6819-5p hsa-miR-6824-3p hsa-miR-6858-3p hsa-miR-6866-3p hsa-miR-6873-3p hsa-miR-6875-3p hsa-miR-6875-5p hsa-miR-6876-5p hsa-miR-6883-5p hsa-miR-6890-5p hsa-miR-708-5p hsa-miR-7110-3p hsa-miR-7152-3p hsa-miR-8053 hsa-miR-8065 hsa-miR-92a-3p
hsa-miR-98-5p hsa-miR-99a-5p
